Organism: Homo sapiens
Source: Alliance of Genome Resources disease annotations
Evidence codes: IAGP association of genotype and phenotype; IEA electronic annotation

Associated genes (1):
- AHDC1 (AT-hook DNA binding motif containing 1): implicated, IAGP | implicated via orthology, IEA based on Ahdc1 (Mmu)

Disease: Xia-Gibbs syndrome
An autosomal dominant intellectual developmental disorder that has material basis in an autosomal dominant mutation of the AHDC1 gene on chromosome 1p36.1-p35.3.
Identifier: DOID:0070055
Synonyms: AHDC1-RELATED CONDITION; AHDC1-RELATED DISORDERS; AHDC1-related intellectual disability-obstructive sleep apnea-mild dysmorphism syndrome; autosomal dominant mental retardation 25; MRD25; XIGIS
Parent terms: is a autosomal dominant intellectual developmental disorder; is a syndrome
